Organism: Mus musculus
Source: Enrichr library MGI Mammalian Phenotype 2017
Set type: genes associated with a phenotype

Genes (13):
Vac14, Hltf, Sod2, Ppargc1a, Cd40lg, Mgrn1, Ndufs4, Fig4, Sox10, Prnp, Atrn, Gli3, Nfe2l2

Gene set: MP:0002654 spongiform encephalopathy
